Organism: Homo sapiens
Source: ChEA3 tissue library, other lower GI
Content: genes co-expressed with the factor in samples of this tissue

Co-expressed genes (300):
CHGA, CHGB, GPR119, WSCD2, LCN9, SSXP10, INSM1, FEV, PITX1, LRRC4B, AP000593.5, PLPPR3, C1QL1, MPP2, RPL7P3, RP11-350D17.3, COL2A1, SCN4B, CFL1P4, CCKBR, PRR13P4, FOXF2, FOXA1, FXYD6P1, SORCS2,
HLA-DRB8, PCDHGB4, PAX4, CTB-60B18.23, NTN3, NFIX, PKMP2, IGLON5, RAB1C, VSTM2A, SNRPGP8, MSNP1, LA16C-3G11.7, NECTIN1, CHCHD3P1, LLPAC-136A2.1, RP11-261B23.1, ARID3A, CLIC1P1, AC005014.5, GPR142, AC009502.1, RP11-467N20.7, RAP1BP1, TUBB2B,
CLIC6, RP11-451J24.1, ITM2C, MDFI, TUBB4BP7, SDC4P, WASF4P, NCAM1, PABPC1P10, EFNB1, ZFTA, RP11-438O11.1, NUTM2F, JPH2, CYP4F27P, GNAI2P1, ARHGEF40, TUBB8P6, PADI2, TBX15, GDNF, BTBD17, FOXO6, PHF2P2, RFLNA,
HTRA3, GNAO1, RP11-481K9.4, POU3F4, RP11-524L6.2, PTPRN2, LRP3, LRFN2, SAR1AP1, ANKRD63, AMH, RP13-395E19.2, ADAMTS7, KLK15, DPP3P1, PCP4, RP11-396C23.3, PDZD4, CTA-714B7.4, NYNRIN, GRIK5, RP11-77P16.1, SYT13, RP11-615I2.3, C1DP2,
DAGLA, HNRNPA3P16, EMILIN1, RP11-555H23.1, GNG8, CACNA2D2, MRPL2P1, GYG2, TMEM8B, FNDC1, NCS1, ARHGEF10L, CAP1P2, RHBDF1P1, RIMS4, VDAC1P6, DHRS7C, ALKAL1, TNRC18, ANGPTL6, SSTR5, ADGRL1, C1QL2, CNTFR, HPRT1P2,
GPR148, EPB41L1, PGAM1P2, B4GALNT4, FMOD, RP11-96C23.12, GRIN2D, KCNMA1, PYY, FGFR3, ZNF865, VSTM2L, RP11-759L5.2, NEURL1B, LMX1A, WIF1, CTD-2501O3.2, SSX4, SSX4B, RP11-286H14.4, MAP6, TCF21, SMTN, THRA, DYNLL1P3,
LTBP4, BTF3P9, IGSF1, VDAC1P10, CCDC8, FTH1P5, CTD-2122P11.1, SSTR3, CNTN2, FRZB, KANK4, HNRNPH1P3, PIK3R2, FOXP4, PDK2, ELN, ST8SIA2, RP11-147K6.2, RP11-241F15.9, KCNH2, RP11-815J4.5, TNMD, FLT1P1, RAVER1, PRDM11,
CCT4P1, HNRNPA1P18, RXFP4, SDC3, HDAC5, AC234582.1, RP11-76H14.5, HSPB7, NYAP1, RP11-355K23B.1, ABCB10P4, RPLP0P11, TRIL, RP11-144G6.13, PJA1, ACTG1P21, PRR12, NTN1, AP1B1P2, MYL9, ATP5MC2P1, HS6ST1P1, SCARF2, CEBPA, COL1A1,
TEF, FCF1P4, MEX3D, RP11-416L21.2, H1-10, ZNRF2P1, KLK1, GPC3, CLIP2, MUC5AC, LTBP3, NRARP, PCDHB2, FAM222A, FZD8, OR52K3P, AC017079.3, CRYBA2, CTD-2620I22.2, TM9SF4, RP11-429H5.1, MTCL3, NUCLEOLINP2, FAIM2, PALM2AKAP2,
JPH4, BMP4, CBX6, SHC1P1, CD99L2, SPEG, PKD1P5, RASD2, AGRN, RP11-166J22.1, PFN1P11, DACT3, C2orf72, TBCAP1, DCHS1, CPN1, NUS1P4, SMO, RPS15AP9, SLC25A5P4, DVL2, SKI, RP13-766D20.1, PCDH8, RP11-322A17.1,
HMGCS2, RPS7P6, SCGN, C2CD4C, IQSEC1, DRP2, RP11-636N17.1, SLC25A5P8, KCNA5, LAPTM4BP1, RPL7P5, LRP5, EEF1A1P15, RP4-724P12.1, ZFPM1, CLUHP6, RP11-361A23.3, IRF2BP1, TSPAN7, OLA1P1, CCNQP2, AC114755.4, RP11-434H6.2, RP11-158I3.1, IGSF9B,
RP1-161N10.1, RP11-672L10.5, ITGB1P1, FAF2P1, TMEM119, BTF3L4P3, AMACR, ADGRA2, ZNF853, HNRNPCP10, CAPN6, IGDCC4, BEND5, BIN2P2, RPL36AP6, PI16, RPSAP23, ASS1P6, COL4A6, BAHCC1, OR4E1, RP11-305L7.5, NEUROG3, CNNM4, NEURL1

Transcription factor: FOXD2 (forkhead box D2)
